Disease: LIPE-related familial partial lipodystrophy
Species: Homo sapiens
Database: Orphanet rare diseases and associated genes
Description: A rare, genetic lipodystrophy characterized by abnormal subcutaneous fat distribution, resulting in excess accumulation of fat in the face, neck, shoulders, axillae, trunk and pubic region, and loss of subcutaneous fat from the lower extremities. Variable common additional features are progressive adult onset myopathy, insulin resistance, diabetes, hypertriglyceridemia, hepatic steatosis, and vitiligo.
Identifier: ORPHA:435660
Parent terms: is a Familial partial lipodystrophy

Associated genes (1):
- LIPE (lipase E, hormone sensitive type): disease-causing germline mutation(s), PMID:25475467
